microRNA: cfa-miR-137
Species: Canis lupus familiaris
Database: miRDB v6.0
Method: targets predicted by MirTarget, scored from 50 to 100; a score above 80 is most likely real

Predicted targets, score 80 to 90 (104):
- ARF4 (ADP ribosylation factor 4)
- STK40 (serine/threonine kinase 40)
- ZFP36L2 (ZFP36 ring finger protein like 2)
- PRDM1 (PR/SET domain 1)
- RGS6 (regulator of G protein signaling 6)
- STK11 (serine/threonine kinase 11)
- STK38 (serine/threonine kinase 38)
- EIF3J (eukaryotic translation initiation factor 3 subunit J)
- ALG8 (ALG8 alpha-1,3-glucosyltransferase)
- ANKRD12 (ankyrin repeat domain 12)
- COL3A1 (collagen type III alpha 1 chain)
- HIC1 (HIC ZBTB transcriptional repressor 1)
- CALD1 (caldesmon 1)
- GPR137B (G protein-coupled receptor 137B)
- FAM117B (family with sequence similarity 117 member B)
- SLC16A9 (solute carrier family 16 member 9)
- CCDC7 (coiled-coil domain containing 7)
- XPO4 (exportin 4)
- NCOA2 (nuclear receptor coactivator 2)
- SYNCRIP (synaptotagmin binding cytoplasmic RNA interacting protein)
- PTPN4 (protein tyrosine phosphatase non-receptor type 4)
- INSYN2B (inhibitory synaptic factor family member 2B)
- LCP2 (lymphocyte cytosolic protein 2)
- BUD23 (BUD23 rRNA methyltransferase and ribosome maturation factor)
- KIAA1671 (KIAA1671)
- CHORDC1 (cysteine and histidine rich domain containing 1)
- HNRNPDL (heterogeneous nuclear ribonucleoprotein D like)
- TNRC6B (trinucleotide repeat containing adaptor 6B)
- CHD9 (chromodomain helicase DNA binding protein 9)
- CTSF (cathepsin F)
- RB1CC1 (RB1 inducible coiled-coil 1)
- ZNHIT6 (zinc finger HIT-type containing 6)
- TSPAN2 (tetraspanin 2)
- CACNA1C (calcium voltage-gated channel subunit alpha1 C)
- PDE7A (phosphodiesterase 7A)
- SERPINA5 (serpin family A member 5)
- MXD1 (MAX dimerization protein 1)
- SRC (SRC proto-oncogene, non-receptor tyrosine kinase)
- TMEM33 (transmembrane protein 33)
- HERPUD2 (HERPUD family member 2)
- FCF1 (FCF1 rRNA-processing protein)
- JADE1 (jade family PHD finger 1)
- NXPH1 (neurexophilin 1)
- MAP3K14 (mitogen-activated protein kinase kinase kinase 14)
- C1QTNF12 (C1q and TNF related 12)
- GPR22 (G protein-coupled receptor 22)
- SOX6 (SRY-box transcription factor 6)
- SEPTIN3 (septin 3)
- UBP1 (upstream binding protein 1)
- NFATC1 (nuclear factor of activated T cells 1)
- ZMAT4 (zinc finger matrin-type 4)
- MSL3 (MSL complex subunit 3)
- MAPK10 (mitogen-activated protein kinase 10)
- SKI (SKI proto-oncogene)
- SLC41A2 (solute carrier family 41 member 2)
- RAB11FIP2 (RAB11 family interacting protein 2)
- E2F6 (E2F transcription factor 6)
- EPHA7 (EPH receptor A7)
- MYOZ2 (myozenin 2)
- FGF9 (fibroblast growth factor 9)
- PTPN5 (protein tyrosine phosphatase non-receptor type 5)
- B3GALT2 (beta-1,3-galactosyltransferase 2)
- ANKRD28 (ankyrin repeat domain 28)
- TSNAX (translin associated factor X)
- ZFAND2A (zinc finger AN1-type containing 2A)
- WBP1L (WW domain binding protein 1 like)
- LMTK2 (lemur tyrosine kinase 2)
- LOC479649 (chymostrypsinogen B1-like)
- IL36RN (interleukin 36 receptor antagonist)
- KLHL28 (kelch like family member 28)
- SLC35A4 (solute carrier family 35 member A4)
- GCSH (glycine cleavage system protein H)
- SIK1 (salt inducible kinase 1)
- ADAMTS17 (ADAM metallopeptidase with thrombospondin type 1 motif 17)
- PTPN2 (protein tyrosine phosphatase non-receptor type 2)
- FGL2 (fibrinogen like 2)
- CDO1 (cysteine dioxygenase type 1)
- SLC25A5 (solute carrier family 25 member 5)
- VEGFC (vascular endothelial growth factor C)
- ZNF516 (zinc finger protein 516)
- RBM27 (RNA binding motif protein 27)
- MID2 (midline 2)
- FKBP4 (FKBP prolyl isomerase 4)
- LIMA1 (LIM domain and actin binding 1)
- PLXDC2 (plexin domain containing 2)
- LOC477391 (zinc finger protein 596-like)
- ACKR4 (atypical chemokine receptor 4)
- CCDC174 (coiled-coil domain containing 174)
- MARCHF7 (membrane associated ring-CH-type finger 7)
- LOC484461 (zinc finger protein 234)
- KDM4A (lysine demethylase 4A)
- TCTN3 (tectonic family member 3)
- ATP2B2 (ATPase plasma membrane Ca2+ transporting 2)
- SLC9A4 (solute carrier family 9 member A4)
- PDLIM3 (PDZ and LIM domain 3)
- LOC490151 (TLC domain-containing protein 4)
- CA7 (carbonic anhydrase 7)
- MPC1 (mitochondrial pyruvate carrier 1)
- BTNL9 (butyrophilin like 9)
- UBXN2A (UBX domain protein 2A)
- RETREG3 (reticulophagy regulator family member 3)
- C20H19orf53 (chromosome 20 C19orf53 homolog)
- BAZ1A (bromodomain adjacent to zinc finger domain 1A)
- SNX25 (sorting nexin 25)

Predicted targets, score 90 to 100 (66):
ARHGAP5 ARID4B ATAD2 C17H2orf68 C8H14orf39 CDC37L1 CEP128 CHIC2 COCH CPD DCDC2 DR1 EFCAB14 EGR2 ELOVL2 FYRD1 GADL1 GPAM HLF HLTF HMGN3 ITGAM KHDC4 KLF12 KLF15
LGI3 LMBR1L MASP1 MSI1 MYO1D MYPOP NCK1 NECAB3 NEFH NEUROD1 NXT2 PDCD6 PHTF2 PLEKHA7 PRADC1 PRKAB1 PRR16 RAB9A RBM41 RCOR2 RFTN1 RREB1 RRM2B RTKN2 SERPINF1
SHROOM2 SLC12A2 SLC46A3 SLC5A7 SS18 SSBP2 STK3 TBX18 TCF12 TMEM218 TMPO ULK2 ZBTB21 ZMYM2 ZNF710 ZRSR2

Transcript models since retired from RefSeq, score 80 or more (291):
XM_003432745, XM_003433287, XM_003433916, XM_003639403, XM_005615289, XM_005615301, XM_005615303, XM_005615305, XM_005616951, XM_005617565, XM_005618655, XM_005618657, XM_005618895, XM_005618909, XM_005620315, XM_005621786, XM_005621881, XM_005621883, XM_005621886, XM_005621887, XM_005621889, XM_005622209, XM_005622942, XM_005622943, XM_005623081,
XM_005623314, XM_005623360, XM_005623470, XM_005623609, XM_005623718, XM_005623770, XM_005623940, XM_005624343, XM_005624344, XM_005624362, XM_005624365, XM_005624930, XM_005624931, XM_005625595, XM_005625852, XM_005625946, XM_005626436, XM_005626848, XM_005627673, XM_005627674, XM_005627803, XM_005627906, XM_005629040, XM_005629042, XM_005629410,
XM_005629597, XM_005630126, XM_005630128, XM_005630704, XM_005630995, XM_005630996, XM_005631023, XM_005631807, XM_005631906, XM_005631964, XM_005632016, XM_005632017, XM_005632018, XM_005632019, XM_005632058, XM_005632159, XM_005632162, XM_005632163, XM_005633698, XM_005634469, XM_005635038, XM_005635039, XM_005635181, XM_005635182, XM_005635383,
XM_005635384, XM_005635524, XM_005636003, XM_005636004, XM_005636006, XM_005636008, XM_005636009, XM_005636010, XM_005636011, XM_005636012, XM_005636293, XM_005636294, XM_005636295, XM_005636297, XM_005636364, XM_005637724, XM_005637726, XM_005637973, XM_005638157, XM_005638175, XM_005638449, XM_005638450, XM_005638451, XM_005638474, XM_005638924,
XM_005638925, XM_005640013, XM_005640018, XM_005640027, XM_005640034, XM_005640221, XM_005640222, XM_005640396, XM_005640478, XM_005640990, XM_005641040, XM_005641041, XM_005641994, XM_014106336, XM_014106337, XM_014106642, XM_014106646, XM_014106662, XM_014106856, XM_014106877, XM_014107153, XM_014107252, XM_014107399, XM_014107400, XM_014107584,
XM_014107712, XM_014107924, XM_014107986, XM_014108288, XM_014108292, XM_014108297, XM_014108298, XM_014108301, XM_014108551, XM_014109028, XM_014109221, XM_014109223, XM_014109224, XM_014109225, XM_014109378, XM_014109430, XM_014109432, XM_014110334, XM_014110533, XM_014110585, XM_014110586, XM_014110653, XM_014110654, XM_014110784, XM_014111060,
XM_014111065, XM_014111116, XM_014111162, XM_014111316, XM_014111596, XM_014112103, XM_014112382, XM_014112430, XM_014112439, XM_014113241, XM_014113432, XM_014113433, XM_014113434, XM_014113435, XM_014113437, XM_014113785, XM_014114359, XM_014114460, XM_014115484, XM_014115492, XM_014115834, XM_014115841, XM_014115842, XM_014116031, XM_014116033,
XM_014116133, XM_014116229, XM_014116839, XM_014117215, XM_014117216, XM_014117217, XM_014117340, XM_014117341, XM_014117342, XM_014117343, XM_014117344, XM_014118253, XM_014118396, XM_014118533, XM_014118534, XM_014119203, XM_014119408, XM_014119409, XM_014119410, XM_014119548, XM_014119571, XM_014119841, XM_014119842, XM_014119843, XM_014119844,
XM_014119845, XM_014119846, XM_014120468, XM_014120569, XM_014120651, XM_014120652, XM_014120731, XM_014120732, XM_014120733, XM_014120734, XM_014120735, XM_014120736, XM_014120737, XM_014120738, XM_014120739, XM_014120740, XM_014120741, XM_014120742, XM_014120743, XM_014120856, XM_014121236, XM_014121411, XM_014121426, XM_014121436, XM_014121437,
XM_014121467, XM_014122678, XM_014122679, XM_014122680, XM_014122682, XM_014122685, XM_014122686, XM_014122687, XM_014122688, XM_014122689, XM_014122690, XM_014122691, XM_014122692, XM_014122693, XM_014122694, XM_014122695, XM_014122696, XM_014122697, XM_014122698, XM_014122699, XM_014122700, XM_014122701, XM_014122714, XM_014122715, XM_014122717,
XM_014122718, XM_014122719, XM_014122720, XM_014122721, XM_014122722, XM_014122740, XM_014122741, XM_014122742, XM_014122743, XM_014122778, XM_532001, XM_534811, XM_535503, XM_535893, XM_536310, XM_536491, XM_536581, XM_538415, XM_539041, XM_539311, XM_539528, XM_539696, XM_541002, XM_542901, XM_545172,
XM_545302, XM_546150, XM_547148, XM_547272, XM_548891, XM_549173, XM_843434, XM_843875, XM_844506, XM_847331, XM_849458, XM_851678, XM_852262, XM_852470, XM_854453, XM_860777
